# STAG2 (STAG2 cohesin complex component) (part 1 of 2)

Organism: Homo sapiens
Source: TFLink, small- and large-scale evidence

Targets (4521):
BRSK2, PSMD11, TENT4B, PHF24, RPL18A, RXRA, IQCM, ANKS1B, VPS26A, RCC2, SLC44A1, DAB2, AARSD1, PIGC, EPB41, TRAV2, CAMSAP2, DOC2B, TEX48, STX16-NPEPL1, ODAD4, SRRM2, MAST1, TM4SF18, PALLD,
ATRNL1, HTR1A, KCNK7, DENR, RGS10, MEIG1, EPHA2, MOB3B, IVNS1ABP, PMP22, CATSPERT, MIGA2, EPPIN, RPP25L, SNAI2, GPKOW, CIRBP, DDB1, POLR2D, STYK1, NRTN, DISP3, CYP1B1, CORO2B, PPP1R14A,
SEMA3D, SEMA3F, AMIGO2, DUSP23, THEM5, YTHDF2, TMEM145, RFX2, LY6G5C, OR12D3, PPFIA2, TP53BP2, BAIAP2, HDGF, DUSP8, NTN4, METTL21A, SEPHS1, ATP5MJ, COXFA4L3, CYTH1, PCDHB9, SNRPA, ATP6V1G2, STK10,
CLDND1, RUFY4, CAV1, RBM17, YRDC, MAP3K20, SLC52A3, CFAP184, DNM2, ZFAND6, SACK1B, C2CD2L, PLCB2, IL15RA, PDE3A, NDUFA6, DNAJB5, LANCL1, TUBAL3, BRD10, KDM1A, SNUPN, WBP2, GATAD2A, PTK2,
VILL, ANK3, AGA, SNAPC4, TFAP2E, DUSP14, CYREN, GRWD1, ABCG4, MED12L, DDX23, IL18R1, DCPH1, CDS2, NETO2, FXYD5, GLIPR1L1, DENND6B, CALCB, TUBA1A, NDUFA12, THBS1, PCDHB14, FTCD, CCDC83,
BCL6B, SLC38A5, HDAC10, TRAV29DV5, SPOCK1, CHIT1, ADRA2B, TBPL2, RMND1, ADAMTSL5, KCTD11, CARM1, KATNBL1, ATG10, GPN3, SNX14, EFHC1, RBBP4, BCL2L11, CORO7, ABCB1, ARFRP1, RAG1, KCNIP2, M1AP,
GTPBP1, ABCA7, ALG3, TIPARP, ESRRB, VWA5B2, TCEANC, USP44, SLC45A4, PITX3, GFM1, TMEM167A, RHOC, DNMT3B, CASC3, PNPLA6, OR9G1, GCN1, MLLT3, DTWD2, CD300LG, GTF2I, ALAD, IGF1R, TM2D1,
CALB2, YWHAE, SLC9A6, IGFL4, CNTNAP2, MEST, SRPK2, NR3C1, VPS13D, PLB1, ASPA, CLCF1, SNRK, APOL2, RALYL, DKFZp434P228, CPVL, ERMP1, TPR, EGLN3, DYNC1LI2, CSMD1, NPY1R, MDM4, IFI35,
PCDHB13, VAV2, TSSC4, CDHR3, CDC42EP4, PARVB, TPD52L1, ABT1, TACC1, DUSP1, SYNGAP1, BTC, ABI1, AK3, DRC12, ADSL, CA8, B2M, HDAC11, ADORA2A, CTNNB1, AP2S1, GPNMB, RNF150, TNR,
SRP54, PLEKHG4, PPP3R1, TLCD3B, ERBB3, OLFM1, LRRC74B, KYNU, ZNF491, ZNF319, YWHAZ, TMEM17, CDH12, SREBF2, TRA2B, ANKRD18A, SURF4, UBE3A, ELMO3, ESAM, ADHFE1, S1PR1, SSNA1, GASK1B, PPIA,
PVRIG, HEXIM1, ZBTB16, ARHGAP40, AOAH, UQCR11, PDF, PTGES2, CCNJL, MIA3, VPS16, ARFIP1, CAPN2, EPC2, SLIRP, SESN3, TMEM123, RAD52, FBXO17, SHISA5, BBS4, CD99, TRPV6, ARHGAP21, PLD6,
CDKL1, CAP1, HARBI1, HEY1, ATAD2B, PDXK, ATP8B4, CCDC106, PAIP1, BATF3, FIBP, MARCHF7, UQCRQ, TMCC2, AMOTL1, TMCO1, QTRT2, ST6GAL1, TMT1B, SDK2, WWC1, KCNB1, NAV1, FAN1, POLR2B,
DPH7, PRKAG2, PTK2B, UBE3D, PAFAH1B2, IRF2BP1, FBXW7, VPS41, SLC41A2, RGMB, SUCLG2, SCNN1A, PCNP, EPAS1, PLK3, SH3BP2, CRIPAK, RGS6, BBOX1, ZNF20, USF2, CPNE4, SHOC2, COA3, ITLN2,
IRX2, TRIM15, RAB5IF, SQSTM1, DNAJB12, ZMYM3, AHRR, JADE2, MLF2, NMNAT1, RAB30, PISD, RRP9, MTRES1, SPTLC3, KPTN, STIM1, LCP2, C1QL4, CDIPT, SYNE1, HPX, PORCN, IRAK2, CSMD3,
GPR35, CBLN2, COL1A1, MEF2B, COL16A1, GABBR2, NCOA5, ALKBH2, WDR90, UNC13D, CRYL1, FAM89B, SRGAP1, IL1RAP, MAEL, HGS, FAT1, FMN1, HIVEP2, CFAP97, DSN1, ASMTL, CCDC110, ZNF114, NYAP1,
FAM78A, COL5A2, ST3GAL5, ERICH6, TRAV5, ERFE, RPL39L, KIF13A, MPZL1, GATC, SLC7A5, RTP3, ADCY6, SNPH, ZNF541, PRTFDC1, USF1, CSGALNACT1, TRAK1, KRTAP5-5, CACNA2D4, WAC, RPS29, PGM1, ZNF34,
RANBP17, GDPD1, TTC28, SRGAP3, CA11, SELENOM, ZFAND4, SLC33A2, RBM18, FOXN4, PLPP1, MARVELD2, MAPT, PRCC, CRYBG1, LSM5, NBL1, VXN, TMEM44, SRSF4, TJAP1, CDK14, IQGAP2, LOXHD1, SNX25,
POLR3A, DTX1, CREB3L2, SLC22A16, BCO2, COL22A1, KITLG, LTB4R2, PES1, PWWP2A, TBC1D1, HBQ1, IMPG1, SRP9, TDRD7, MRPL38, ABCD2, RYBP, GSR, DUSP7, GALNT14, ANKRD20A3P, CABIN1, STK35, ARHGAP26,
FGF8, FNDC1, CREBBP, HMG20B, APOBEC3B, TYSND1, KLRG1, ANKRD39, DCTPP1, CORO1C, TMEM79, NCEH1, DCTN1, F5, SUB1, MICAL2, GTF2IRD1, ZFYVE9, TNK2, TM7SF3, RNF215, HACD2, ZSWIM7, SLITRK6, MYH10,
SSH1, GCLM, TIGD2, CDAN1, NCOR2, FA2H, CDK13, SLC36A1, SH2D5, DAGLB, SOCS3, MYLK, KANK2, IMP3, B4GALT7, FANCC, MAGIX, ANO10, PANK2, ZCCHC4, EYA3, TPK1, ALPK2, LDLRAD4, MYO1B,
TVP23B, OSBPL5, SYNE2, DDIT4, BRME1, NPAS1, DSCAML1, VIT, SSBP4, SNTG1, NCOA3, CEP41, VPS37D, MMP14, AFF1, GMPS, HIPK3, ZNF329, TGFB1, ATP6V1G2-DDX39B, E2F8, TULP4, TDP1, TRAPPC2, HOXC13,
SCN4B, LINGO1, ADSS2, LRRC71, DNPH1, LOC102723971, SHANK1, MX2, GNAS, ARL6IP1, PSMG2, IDI1, NDUFC1, UNC45A, NBAS, ZNHIT2, CBLN3, TTC23, PRSS35, FLI1, SH2B3, CASP9, TOMM20L, RAB27A, GJC3,
SRSF9, BORCS8, LSMEM1, ATOH8, METTL16, SLC3A2, SCN3B, RNF216, SFRP4, TRAV27, SH3RF2, LRRD1, MZT2B, ITGA6, RAN, ANO3, LIPE, STK32A, CACHD1, THSD4, PLEKHA7, USP36, NMU, CASD1, KCNN1,
ZSWIM4, GPR107, OARD1, TSC22D3, CENPS-CORT, RAB7A, ZFP91, SH3PXD2B, WDR89, NPEPL1, CDC14B, DBF4, PELI1, TRBV9, TBC1D5, ARL4A, ALOX12B, UTP3, TMEM242, NES, SPATA24, ZNF7, CAMLG, PYM1, MSL1,
SETD5, PRIM2, ITGB7, HEMK1, PSMD13, RBPMS2, FHL1, CCDC42, UQCC6, PIK3IP1, PPP4R3A, BBIP1, FNDC5, STAU1, KCNH1, GRIN2A, PSRC1, SLC2A1, JMJD6, HEY2, EXOC3L1, ATG5, ANKAR, PLEKHG5, IRX2-DT,
IKZF2, METTL23, ABCB9, FKBP3, FIBCD1, PEX5, WDR6, FXR1, SOS1, SLCO3A1, EFHD1, ENC1, CHMP7, TRPS1, HSPA4L, FLRT3, VDR, TBC1D24, RND2, EFNA5, PSMD9, GLRX2, KLRC1, POM121L2, NOB1,
SLC61A1, CPEB3, ANO1, ELK3, TSHR, MAGI3, RNF26, ANKRD11, CFAP276, CAPZA2, PDRG1, EEF2, MALL, TAF4, UBA7, WSCD1, RAP2A, CSK, EHD2, CCDC192, PNLIPRP1, CRKL, KCNJ4, SLC25A15, TP53I3,
DNMT3A, NHS, GADL1, SYS1-DBNDD2, AXIN1, CDC73, COQ2, KMT2B, PABPC1L, LCORL, STAB2, FUT8, RBM24, PAWR, CLNS1A, CLDN16, FIZ1, ZNF443, STARD10, PACSIN2, TEDC1, PSMB9, RFX5, IL12A, POLE,
STK32B, TNFRSF21, HOXD8, SIRAL2, IRF6, SLC16A14, GLRA2, TMEM266, CLN6, AFDN, HOXA4, UGT2B15, ZRANB3, EMP1, APIP, ETV1, TMEM198, THAP10, PHF21A, GRK3, GSTM1, P3H2, DCAF8, UROD, PLPP3,
RANGRF, CEBPD, CLPB, HIBCH, SCARA5, SYNM, GGA2, ENPP3, FZD4, SOWAHA, H4C1, NOL3, CDK3, CHCHD10, PRSS51, SP4, PRR5L, BOLA3, P2RX5, PCNA, SLC2A8, TMEM230, HCN1, AJUBA, UBC,
RBM19, GDF15, TBL1XR1, PCOLCE, SLC19A2, ZFTA, SPARC, CFDP1, CCND1, PHYH, AKR1C2, SCRN2, DEF6, RAB11FIP1, HNRNPDL, ARIH1, PIP4P2, APOO, LIG3, CCDC85C, RANBP9, PCDHB10, TFR2, NXN, PTPRM,
MAZ, CASTOR1, RWDD3, DOC2A, DEDD, SMARCA2, MEIS1, LYSMD3, FUNDC2, RBPJ, SVIL, PCDHGC3, EIF4E3, NCBP2AS2, CCDC33, CHMP6, PWWP2B, MSMP, PPIF, MIF4GD, ETNK1, IRGQ, DFFB, TMEM120B, LRRC37A3,
MORF4L2, POP4, HDLBP, TLK2, RARA, SYT12, AMER1, TIMM44, DAAM1, ASB6, GGA3, CREG2, FKBP11, FBXW11, ZNF544, RALGPS1, ABHD12, TMX1, AXL, CCDC144NL, DNAJC10, CCR5, SORBS2, ARHGEF37, ACTMAP,
PITPNC1, TDP2, ALDH3A1, MOK, GALE, SPPL2A, DOT1L, PREP, MYO7A, RSPH4A, MARCHF2, BRD7, XPR1, AP4M1, RALGPS2, BAIAP2L1, ZNF221, USP42, SLC22A23, HSD11B1L, MAPKAPK2, AP3M2, PITPNB, PIGZ, SIK2,
NFATC4, FOXO4, MMP16, DCN, ZBTB8A, DRAP1, PKMYT1, ARRDC4, NPPC, USP12, IGFBP3, PRKCH, HMGCR, NR2C2AP, SNORC, INPP4A, ADH7, PEG10, RALB, COLEC11, ADORA1, NTNG1, LRFN3, ZNF697, SLAMF7,
UBE2V1, KCTD14, DLG3, TRAPPC3, NUP205, MLEC, RNASEH1, SYCE3, NR3C2, LRRN3, XPO7, CFAP46, SLC6A8, HOXC5, TREX2, MFGE8, RPE, LMCD1, ABHD6, PPP6C, ETHE1, ZNF416, TRAPPC2B, WNT1, KDELR2,
PTPN20, MAN2C1, RAB8A, MTFR1, RNPEPL1, TRAV41, PNO1, TSNAX, MMP17, MAPRE2, MPP2, SLC37A2, ENKD1, ADAMTS5, SNED1, FOXN2, RDH5, C2CD4B, LTBP3, CYRIB, MGAT4B, ADNP, EXOC7, UBE2L6, TSPAN31,
NEK1, MYO5A, TET3, KCNH3, NEDD9, RPL7, ACTB, TRMT112, PAK1, RALBP1, ITGB2, NME1, ELOVL1, CDK18, CDKL4, BLVRA, PCDHGA6, TMEM116, SCMH1, EEF1AKMT3, CPM, SH3GL2, SLC39A8, H3-3A, ADGRL2,
MCFD2, CLDN6, NXPH3, PMPCB, LSP1, TOM1L2, RASSF8, TBC1D25, INKA2, B4GALNT1, TLK1, YARS2, KIZ, BAHD1, CES5A, SEMA6B, CHAC1, BRSK1, EPO, CENPO, TRIP10, NGDN, IGLV9-49, ESPN, CDK17,
CASP6, IRAK4, ACSS2, COMMD8, ITGAM, NANOS1, CORO6, ESS2, NKX2-5, RGS9BP, AP4E1, TP53I11, IQANK1, BMAL1, RSAD1, IRF1, WDR25, ARHGEF38, TRIM46, TPPP3, FGFR4, TUBB2A, SLC25A23, GON7, UPP2,
KRTCAP2, DUSP6, INTS8, DMAC2, SLC35C1, ADGRB2, PDE7B, ANAPC16, SPATA20, PDZD2, CASP7, TGIF1, CEMIP, NEURL3, TSC22D2, NTRK1, MRM1, TFAP2C, FZD2, TNIP1, RRS1, NEGR1, CARMIL2, PGF, PLAGL2,
DNAAF3, UBL7, BPTF, ANKRD44, EPN2, FBXO38, CDH24, C19orf38, MYO1D, ACAD8, ITGA3, ADRM1, ARID2, ZNF518A, STK17A, MSL3, NOM1, NIN, CSNK1E, C19orf73, TMEM245, TEK, PCDHAC1, ESCO1, CLK3,
ARRB2, SEMA4C, MGLL, CACNG7, PLEKHA5, TMEM70, RBM45, RSF1, TECPR1, LARP6, POU2AF3, CEP85, TRAF4, ZBTB20, RAD23B, LEPR, TEX55, DNLZ, CCDC142, TIGIT, FEM1A, SEMA6D, CCDC117, NIPSNAP2, CACNA1C,
TMEM114, SGPL1, SV2B, MYO15B, SLC7A11, AKAP1, LTBP1, SLC26A6, CRYBA1, SLC27A1, ZIC2, CDC27, RICTOR, CXCL8, CC2D2A, CHMP4A, RPL10A, LARP1B, HIF1AN, CENPS, TINF2, HERPUD2, COL12A1, ANKRD12, MNT,
VIPR1, STARD13, SLC25A5, RASIP1, CHST7, CCN4, RCC1, NFKBIA, ELAPOR1, CORO7-PAM16, SUFU, EEIG2, MAU2, SERTAD3, IGLV3-32, GGT7, RFNG, CUX1, RSRP1, ORC4, ATXN1, UPF1, PLXNB3, PINK1, CABCOCO1,
CLDN1, CA2, MRPS27, GPAT4, RAB13, S100A16, HOMER3, SYTL3, RPL10, MELTF, ZZZ3, VEZT, KAZALD1, MB, VAC14, ZNF256, NCOR1, FGF19, SACK1D, CDKN2B, ELP6, MBTPS1, DOCK2, KIFC2, ANP32A,
DIDO1, LRIG2, DPYSL2, BZW1, EDNRB, SSBP1, FBXO6, TMTC2, SPTBN5, NCOA4, HPCAL1, MOV10, SEC61A1, SP100, SLC25A39, LARP1, AADAT, PFDN4, QDPR, ARV1, CFAP298-TCP10L, SMG7, ACOT7, CYB561D1, CERCAM,
MOV10L1, RBM27, RAB3IL1, HTD2, C1orf210, PLK1, ZNF44, CAPN5, GPR149, CRHR1, ACYP2, HPS3, FAT3, ZNF747, FXYD6, MAP3K4, ARMC12, CARS2, THOC6, MEF2A, LEPROT, RNF166, SCAI, AFAP1L1, INSYN1,
IL6R, SPAG7, AXIN2, C1orf52, TPGS2, LMTK1, C18orf21, NBPF9, GARNL3, ELOVL7, GON4L, HSPA1B, CPS1, SULF2, WDR5, MAP2, NAA15, GRSF1, PCBD2, PDLIM2, GPC1, RNPS1, GDF5, PDP1, RCCD1,
PIP5KL1, SPART, NCKIPSD, COL27A1, EIF2AK3, TOP6BL, OLFML2B, CISD3, CDC37, DYNC2I2, ACOT2, ABCB6, RAVER2, PCDH7, ANXA2, ETV6, CPED1, SOX13, FBXO9, TMEM63B, SUSD6, MEOX1, MCM7, TRAPPC2L, ZNF576,
SLC24A1, FAM53C, TMEM184B, PURA, SELL, ERBIN, TMEM200A, ATXN2, ADORA2B, FAM221A, PHETA1, GATAD2B, MED23, TMPRSS7, ZMYND11, VPS35L, CDC25B, USP4, SH3BGRL3, QRICH1, LARS2, CRIM1, ENOSF1, CSNK2B, CLEC16A,
EIF4E2, HMOX1, PCDHGA11, REEP3, GALNT12, ENGASE, ATP5MC2, NUCB1, NUDT1, MPP1, ZC3H12A, PRSS56, MED22, EMC1, SMAD3, ZNF460, POLR2A, LAMTOR5, MATN2, TENM2, LOC100505841, KHDC1, ILDR2, DCAF6, DMXL1,
TAS1R1, ANKRD10, PCDHGA3, ARHGAP20, GORASP2, MACROD2, TEX2, NPFFR2, ACER2, POLR1G, ACLY, STEAP2, RPS6KA4, GOLT1A, RTN4R, IGLV1-47, DAND5, KSR1, PSG6, GORASP1, LRRC4C, MFSD12, ITGAV, ITGB1, ITGB3,
XPNPEP1, PTPN18, MACIR, ARPIN, NTNG2, NUP93, GPS1, LXN, LRRC59, NDUFV2, TPI1, ARL2BP, KLF2, RFC2, SOX21, VARS2, MEF2D, AGAP3, TNRC6B, PDE2A, KLHDC9, PKN3, ZNF638, FAM162A, NSD1,
RAPH1, ATP10B, MATN1, MIEN1, IGF2BP2, LAMA5, IGLV1-51, PEX19, THEM6, CHML, SRRM5, SAMD4A, LIMK2, POLM, P4HA1, NEDD4, DR1, CFAP74, DAB2IP, MTSS2, GATAD1, ARHGAP4, TAOK3, SENP3, ALG10B,
PCDHA3, CACNA1G, BCL2, SEMA4B, EPN3, CIZ1, CREB5, EML2, ZYG11B, PGLYRP2, SATB2, SH3KBP1, SMAD7, RPSA, GPLD1, STK33, BCL11B, HECW1, PRSS48, STMP1, RBPMS, OSBPL8, UBE2E2, ADAM23, PLPP6,
LRRC8D, UBE2Q1, DLG2, GLRA3, CASKIN2, MCC, AP2A2, EARS2, TREX1, ZCCHC14, KLHL3, CRELD1, AGRN, CARD19, GRB10, ZFHX3, ZNF185, C19orf53, MAP2K7, FHL2, RGS3, UST, DHRS13, MCRIP2, CMPK2,
PPFIBP2, FGF9, CIC, CHSY1, AQP6, DMAC2L, IQSEC1, FLNA, DCAF11, BPNT2, RTCA, ZXDC, YIPF6, EEF2K, PCCA, COPS5, NCOA2, PSMC3IP, IGSF9, PTP4A1, ZC3H11A, WIZ, NSUN5, ELL, CALB1,
SMTN, SARAF, NBPF11, PKNOX2, GNB4, PRIMPOL, LRRC23, ARAP1, CFAP68, TECR, MOCOS, TNFAIP2, TPBG, PAX5, CLEC14A, TRAPPC14, PKD1L2, OXR1, CAPRIN2, ADAMTS17, IBA57, HOPX, TMEM272, ZDHHC1, PLXNA4,
NPTX1, KIAA0319L, ITPRIPL2, PKP3, MTF1, LAMC2, SH2D4A, LIFR, KLC2, UBXN2A, RGS12, NGEF, C1R, HERC5, TWF2, JUND, HSD3B7, RPS28, DESI2, CYTH3, ZNF423, EFNB1, PRRC2C, MPLKIP, PNISR,
ST6GALNAC2, ORC6, TMED10, SP7, EZH1, INPP5K, EDAR, PHF20, DECR2, CDK5RAP2, NIPBL, ZFP91-CNTF, KCND1, SIGLEC15, MIEF2, GGT1, RNF43, MITD1, RNF2, FAM149A, TLCD1, ZNF843, MYOM3, SIDT2, ST3GAL6,
ST8SIA1, SH3GLB2, SLC16A1, MRPS12, DNAJC5, SF3A3, TPD52L2, PRPF4, ASF1B, MB21D2, RAPGEF2, RGS9, TUBB6, ARSA, PRPF40B, CMTM3, JAK2, ZMYM4, RNLS, DNTTIP2, TUBA1B, LSM11, MAP3K7CL, NUDT3, WNT7A,
TRAV8-2, STAB1, HLCS, FXN, ARHGDIA, SPTB, EPHB4, ARMC7, CD24, CDK9, DPP9, COG4, CFAP251, CHD9, DOCK5, POLR3E, CYP4A11, TAF6L, SLC39A11, OMG, COMTD1, PTPN14, SDC1, TAGLN2, PRPF19,
BTBD3, AKAP7, MUCL1, PPIB, PML, GAS2L1, UTRN, DGKZ, CXCR1, PIM1, NDUFS2, SCG2, DRD1, CAMK2D, BCL7C, RCOR1, CLTC, TMEM222, PERP, GEM, GNB5, IKZF3, TRIM35, CNTD1, MSL2,
S100A1, MMAA, OCLN, PRKCG, SYCP2, TGM2, FBRS, RASL11A, RPS6KA2, HECTD1, YARS1, ASIC1, ATXN7L1, PARD3B, PAQR4, RIGI, TMEM39B, ZGPAT, SH3PXD2A, CASP4, REV3L, CUEDC1, TMC4, WHRN, ADA,
FAM177B, BNIP1, DYRK2, RADIL, TRAPPC9, ANTXR1, MAP2K1, ZNF487, RHCE, TP53BP1, TONSL, SMC4, BIRC2, FST, USP35, ENTPD2, C2orf92, POLG2, TMEM178A, RGS22, MRPL34, MROH8, EPHB6, MTMR11, MLLT6,
NDST2, SGMS1, NRP2, METTL1, ITFG1, ST6GALNAC5, ASDURF, MYH9, MRPS6, BAMBI, USHBP1, UBR4, PHKG1, KHNYN, AMFR, RAP2C, PLP1, CYP4F3, MET, PHF7, CLPTM1, FAM171A2, GNB1, REEP2, ARHGAP27,
BAZ2B, STK40, TNFRSF10C, AFF4, ERMN, ADCY7, FAM234B, LRRC8A, EFCAB11, ASS1, NUTM1, EHMT2, TMOD4, ACBD4, POMGNT1, AAAS, KANSL3, NECAP2, EML1, BCL9L, ELP1, SYT17, PLAC8, RALA, GLIS3,
ZBED11, ANP32B, C1QTNF1, REEP5, MPV17, SLC15A2, CDK6, UQCC1, BRD4, EEF1AKMT2, DYRK1A, SNAI1, ALPL, RAB8B, GRM8, NRARP, SLC9A4, DMTN, PDLIM1, ZNF703, LPXN, ITGA9, FLII, RPL37, DGKH,
MADCAM1, CCDC177, XRCC2, CLMB, LMO7, KLHL2, SPO11, COG2, MYCN, KIAA0753, COX10, SMAGP, SYNJ2, MAP4K2, LSM14B, TFAP2A, ANTXR2, ARSG, PTK7, CASP8, PCDH10, LOX, RGL1, STX1A, RGS16,
NDST3, MRAS, PDGFRA, LURAP1L, POC1B, ANO6, PPM1J, RPS7, FERMT2, SLC35D4, HNRNPUL1, CACNB4, PUM2, NAA38, VASH1, MITF, KCP, GIMAP7, FAM241B, CALM3, SLC35B2, SLC30A4, KCNN2, DDAH2, ANKRD20A2P,
MYLIP, RASGRP1, HSPA1A, ADAP1, LTF, BIVM, TNS1, LRRC28, C10orf90, NUP58, CRACR2A, RTL9, HTR5A, MANSC1, PRKAR2A, ATP8B3, GPR37, ANKRD6, TRABD2B, PSORS1C1, RGS14, POLR3B, FBXO2, S100PBP, TTC39A,
BNIP3, VPS8, TRIM47, ARPIN-AP3S2, NBN, N4BP2, NTRK2, GSTA4, VPS4A, GYS1, TTC5, TCF12, SLC60A1, XYLB, ZNF354A, ZBTB38, SPICE1, MIX23, TMEM121, TENT4A, MAFA, SMIM29, GSTP1, APC2, MYO19,
CHKA, CAPRIN1, INKA1, CCDC47, ATL2, SIK3, FOXO3, S100A2, HLA-DMA, NADK2, C19orf25, TNNT2, ZNF746, UVSSA, PRICKLE2, ARHGAP22, FOXK1, MAPK14, SLC25A51, C4orf46, FBXO34, GINS4, TPD52, NPR1, MINDY1,
FNDC4, PDS5B, TEX264, KCTD16, SCNM1, NSG2, ARFGAP2, NANS, ETF1, TBC1D9B, XDH, PFAS, TSPAN4, EVA1B, ATAD2, OSTM1, CCDC171, CHRNA1, TOX, SAMD3, GAS7, EN2, DDX47, KALRN, TIPIN,
NIPAL3, BCAR1, PILRA, SLC25A22, TMEM201, PTPRA, KRT23, UQCC5, TRRAP, CHCT1, ATF7-NPFF, CEMIP2, NOTUM, DNAAF10, PACS2, TBX10, PRDX1, EIF2S3, NACC2, RIN1, ALDH1L1, FAM78B, TMEM62, SCEL, YPEL2,
PRDM1, TXN2, PTPRU, USB1, FUCA1, HILPDA, PAN3, AGAP1, ZBBX, CELF1, GPHN, UBFD1, ARTN, TRAV8-4, FOXO1, ITPKC, LIN54, NEDD4L, KCNH4, TMUB2, MIDEAS, DENND5B, AP4B1, EI24, TNPO1,
ACHE, SPG7, CPEB1, ATG4D, ESRP1, ZNF462, KTN1, SUV39H2, HS1BP3, PRDM4, ZDHHC23, EXD3, EXOC2, TMEM51, UBE2E3, SLC7A7, PRNT, KCTD19, PCDHA12, KIF21A, C1RL, QKI, SPRY1, PALM, JADE1,
CABLES1, PATZ1, HDAC5, PRKCZ, LOXL2, RBIS, TNNT3, CMKLR1, TSPAN12, TFDP2, HNRNPL, FBXO16, LIMA1, SLC8B1, ZNF687, EHD3, NME9, SEC62, ABR, ANKRD20A4P, CIB2, MRPL17, SMCO4, ZBTB12, NECTIN3,
HROB, HNRNPLL, PCDHB7, ARMC6, KCNK12, PTRHD1, C3orf49, PCDHGB2, DCUN1D2, POC1B-GALNT4, DRG2, FHIP2A, PALD1, REL, TAF2, ARRDC2, LRRC37B, DEF8, RRAGB, HNRNPA2B1, KANSL1, PLA2G4A, COLGALT1, PPM1F, GMIP,
MYCBPAP, SLC12A6, MRTFA, CALCA, LZTS2, RADX, APP, ZNF488, PHKA2, LRRC14, SLC14A1, DTNB, BPNT1, DYNC1I2, GAREM1, PCDHGB7, MAN1A2, USP45, GPR17, POU2F2, P2RX4, TRAV18, TRAV36DV7, ZBED3, CD274,
PIK3R2, INTS3, CNNM4, TCN2, TRIM59, ALG10, PCDHGA7, DOP1A, PGAP2, SUN1, MLXIPL, RTN4, BDH2, FBLN7, HSD17B6, GTF2H2C, LRATD1, RPL26, GHDC, AKAP8L, RUSC1, GRAMD2B, ZBTB22, SYPL2, PRMT2IP,
CDYL, RBMS3, BORCS5, FRA10AC1, ATP7A, ARF5, ANGPTL4, FAM3C, RFFL, SAXO6, PCP4, ULK2, IPO11, CCNB3, LTBP4, MIDN, SEPTIN11, KMO, PIGO, SLC25A45, RPRM, VWC2L, ARB2A, TRAPPC12, ZMYM6,
SEMA5B, DEGS1, DPAGT1, FAM117B, PPDPF, COG3, TYRO3, KLHL27, NDUFAB1, B3GNT5, PAK4, FGD6, GDPD5, RDH10, TSTD3P, SLC4A5, RCN2, UCHL3, TACC3, SLC38A7, C4orf36, CNPY4, EPC1, NCKAP1, SLC25A1,
RILP, USP48, TLDC2, ACOT13, AKAP19, TIPRL, APBB2, PLSCR3, PCDHGA1, MTHFD1L, HCFC1R1, TAFA2, CNPY1, SPG11, ATRX, ZYX, PRICKLE1, LFNG, KCTD4, ZNF267, KLHL4, TFEB, OVCA2, NR4A1, UQCC2,
SCN2A, MTCL2, DDX55, ARRDC3, OLFM2, DZIP1L, SLC9A7, NUMA1, PSG11, TOP2A, PRLR, AP1S3, MECOM, TMEM160, ZNF213, CELA3B, SFSWAP, TRAV6, ZKSCAN3, SBDS, TMEM117, TARS2, PHTF2, ECD, TSPAN17,
EVI5, ATXN7L3B, PPP1R14C, NR2F2, FAM222A, PDZD9, USO1, DUSP10, DUSP11, CHST15, SLC27A2, TRAV17, RBM28, SIRT5, TDRKH, NGFR, SIGIRR, ESR1, TM2D3, FDXACB1, FBXL7, PICALM, SLC25A46, CLTB, ELK4,
TTC9, GNPTAB, ALKBH5, ACTR1B, REEP4, HSP90AB1, FXYD7, ARG2, PXN, LIMS1, PKN2, RUSC2, WDR73, TBC1D14, KDM2A, ETFBKMT, CFAP298, SNX10, NRXN2, PARM1, TUBB8, PXK, ARHGAP45, ARHGEF16, NCAPG,
LMAN2L, VWF, SIAH2, SLFNL1, CCDC88C, STX16, PTBP3, BACE2, SMG6, HAX1, SH2D6, CNIH3, ANKRD23, TRIM25, SGCE, CTNNA3, POLR2H, THADA, RRP1, TAMM41, INTU, RFPL3, IDH1, ATG16L1, DAPK2,
GLUD2, TLR1, WDR17, NLRP12, FAM43A, PPRC1, ANKRD2, SPINK13, PITPNM3, FMNL3, CEACAM1, HRK, PYGO2, CPNE8, PLA2G4C, ELMO1, IGSF11, KCNK5, SMAD6, ASB5, PRUNE1, POC1A, BCAP29, IFT46, INTS6,
NBPF12, MSH5, NFIB, VPS13C, KCTD8, TRBV14, ODAD1, R3HCC1, PPP1R9B, S100A3, MROH5, LUZP1, TMEM132B, SPOCD1, RSPO2, CDHR2, ZSCAN30, RNF44, GRAMD1C, MPND, NAP1L1, FRMPD4, ZNF700, CEBPA, PSMD3
